# proteasome regulatory particle

Organism: Rattus norvegicus
Source: Gene Ontology annotations
Aspect: cellular component
Evidence codes: IEA electronic annotation; ISO sequence orthology

A multisubunit complex, which caps one or both ends of the proteasome core complex. This complex recognizes and unfolds ubiquitinated proteins, and translocates them to the proteasome core complex.

Genes annotated directly (1):
- Psmd8 (proteasome 26S subunit, non-ATPase 8): part of, IEA

Genes annotated directly: part of, ISO (4):
Psmd3, Psmc1, Psmd11, Psmd13

Genes annotated directly: part of, IEA; ISO (4):
Psmc5, Psmd12, Psmd2, Psmd7

Further genes annotated to more specific terms (10):
Psmd10 Psmd14 Adrm1 Psmc4 Sem1 Psmc2 Psmc3 Psmd5 Psmd9 Psmd1

Identifier: GO:0005838
Synonyms: PA700-dependent proteasome activator
Parent terms: is a protein-containing complex; part of proteasome accessory complex
Child terms with annotated genes: proteasome regulatory particle, base subcomplex (10); proteasome regulatory particle, lid subcomplex (6)
